Gene list: cav12
Species: Homo sapiens
Database: Harmonizome dataset GeneRIF Biological Term Annotations
Set type: biological term
Association: gene-biological term associations from literature-supported statements describing functions of genes
Measurement: association by literature curation

Genes (26):
CACNB2 RAB11B ITGA5 AKAP5 AHNAK ACTN1 CACNA1C CALM1 CABP1 CAMK2A CACNA1D REM1 RRAD CACNA1E KCNC4 STIM1 CAST RYR1 LGALS1 RELA PTBP2 CACNA2D1 NFKB1 ITGB1 APP
FN1
